Organism: Homo sapiens
Source: miEAA, GO Annotations indirect mature

microRNAs (116):
- hsa-miR-548as-5p
- hsa-miR-548d-5p
- hsa-miR-6832-5p
- hsa-miR-548b-5p
- hsa-miR-548l
- hsa-miR-1292-3p
- hsa-miR-4731-5p
- hsa-miR-484
- hsa-miR-1323
- hsa-miR-183-5p
- hsa-miR-582-5p
- hsa-miR-548bb-5p
- hsa-miR-141-5p
- hsa-miR-222-3p
- hsa-miR-6826-3p
- hsa-miR-2115-3p
- hsa-miR-124-3p
- hsa-miR-1226-3p
- hsa-miR-375-3p
- hsa-miR-185-5p
- hsa-miR-548y
- hsa-miR-200c-5p
- hsa-miR-186-5p
- hsa-miR-548ak
- hsa-miR-937-3p
- hsa-miR-548ae-5p
- hsa-miR-548ap-5p
- hsa-miR-361-5p
- hsa-miR-378a-3p
- hsa-miR-362-5p
- hsa-miR-17-5p
- hsa-miR-3916
- hsa-miR-550a-3p
- hsa-miR-8089
- hsa-miR-548am-5p
- hsa-miR-148a-3p
- hsa-miR-4667-5p
- hsa-miR-1278
- hsa-miR-149-5p
- hsa-miR-548h-5p
- hsa-miR-374a-3p
- hsa-miR-3133
- hsa-miR-5688
- hsa-miR-5590-5p
- hsa-miR-3125
- hsa-miR-3943
- hsa-miR-4679
- hsa-miR-500b-5p
- hsa-miR-371a-5p
- hsa-miR-6755-3p
- hsa-miR-101-3p
- hsa-miR-548a-5p
- hsa-miR-4677-3p
- hsa-miR-219a-2-3p
- hsa-miR-29b-3p
- hsa-miR-548ar-5p
- hsa-miR-548c-5p
- hsa-miR-501-5p
- hsa-miR-548i
- hsa-miR-139-5p
- hsa-miR-224-5p
- hsa-miR-495-3p
- hsa-miR-10a-5p
- hsa-miR-499b-5p
- hsa-miR-3674
- hsa-miR-1207-3p
- hsa-miR-3127-3p
- hsa-miR-600
- hsa-miR-559
- hsa-miR-889-3p
- hsa-miR-548o-5p
- hsa-miR-134-5p
- hsa-miR-1277-5p
- hsa-miR-122-5p
- hsa-miR-4257
- hsa-miR-497-3p
- hsa-miR-4724-5p
- hsa-miR-6756-3p
- hsa-miR-421
- hsa-miR-30e-5p
- hsa-miR-4703-3p
- hsa-miR-548k
- hsa-miR-152-3p
- hsa-miR-8054
- hsa-miR-6847-5p
- hsa-miR-425-5p
- hsa-miR-744-5p
- hsa-let-7c-5p
- hsa-let-7b-5p
- hsa-miR-23a-3p
- hsa-miR-30c-5p
- hsa-miR-4732-5p
- hsa-miR-204-5p
- hsa-miR-656-3p
- hsa-miR-7-2-3p
- hsa-miR-148b-3p
- hsa-miR-548j-5p
- hsa-miR-25-3p
- hsa-miR-548ad-5p
- hsa-miR-16-5p
- hsa-miR-1-3p
- hsa-miR-548ab
- hsa-miR-4700-5p
- hsa-miR-548av-5p
- hsa-miR-7-1-3p
- hsa-miR-6859-5p
- hsa-miR-34c-5p
- hsa-miR-6798-3p
- hsa-miR-548ay-5p
- hsa-miR-1244
- hsa-miR-548aq-5p
- hsa-miR-548w
- hsa-miR-324-3p
- hsa-miR-548au-5p
- hsa-miR-760
- hsa-miR-221-3p

microRNA set: protein unfolding (GO:0043335)
